Organism: Caenorhabditis elegans
Source: Gene Ontology annotations
Aspect: cellular component
Evidence codes: IBA biological aspect of ancestor; IDA direct assay; IEA electronic annotation; IPI physical interaction; ISS sequence or structural similarity

Genes annotated directly (4):
- ina-1: part of, IPI with pat-3 PMID:9247263; IEA; IBA
- pat-3: part of, IPI with ina-1 PMID:9247263; IBA; IEA
- pat-4 (Integrin-linked protein kinase homolog pat-4): part of, IDA PMID:12015115
- pat-2: part of, IEA; ISS; IBA

GO term: integrin complex
A protein complex that is composed of one alpha subunit and one beta subunit, both of which are members of the integrin superfamily of cell adhesion receptors; the complex spans the plasma membrane and binds to extracellular matrix ligands, cell-surface ligands, and soluble ligands.
Identifier: GO:0008305
Parent terms: is a protein complex involved in cell adhesion; is a plasma membrane signaling receptor complex
